GO term: positive regulation of mitotic division septum assembly
Species: Aspergillus nidulans FGSC A4
Database: Gene Ontology annotations
Description: Any process that activates or increases the frequency, rate or extent of mitotic division septum formation. Division septum formation is the assembly and arrangement of a septum that spans the plasma membrane interface between progeny cells following cytokinesis.
Identifier: GO:0140281
Synonyms: activation of division septum formation involved in mitotic cell cycle; activation of formation of division septum involved in mitotic cell cycle; activation of mitotic division septum assembly; activation of septin assembly and septum biosynthesis involved in mitotic cell cycle; activation of septin assembly and septum formation involved in mitotic cell cycle; positive regulation of division septum formation involved in mitotic cell cycle
Parent terms: is a positive regulation of division septum assembly; is a regulation of mitotic division septum assembly; is a positive regulation of mitotic cytokinetic process
Regulates: positively regulates mitotic division septum assembly
Aspect: biological process
Evidence codes: IBA biological aspect of ancestor

Genes annotated directly (1):
- ANIA_07206 (Ras family GTPase TEM1): involved in, IBA
